# positive regulation of G2/M transition of mitotic cell cycle

Organism: Sus scrofa
Source: Gene Ontology annotations
Aspect: biological process
Evidence codes: IBA biological aspect of ancestor; IEA electronic annotation; ISS sequence or structural similarity

Any signaling pathway that activates or increases the activity of a cell cycle cyclin-dependent protein kinase to modulate the switch from G2 phase to M phase of the mitotic cell cycle.

Genes annotated directly (4):
- CDC25A (cell division cycle 25A): involved in, IBA; IEA
- CDC25C (cell division cycle 25C): involved in, IBA
- CDK4 (cyclin dependent kinase 4): involved in, ISS; IEA
- FBXO5 (F-box protein 5): involved in, IBA; IEA

Genes annotated directly: involved in, IEA (10):
DBF4B RRM1 VPS4B STOX1 RAD51C CDC7 CCND1 RAB11A CDK1 DTL

Identifier: GO:0010971
Synonyms: positive regulation of mitotic entry
Parent terms: is a regulation of G2/M transition of mitotic cell cycle; is a positive regulation of mitotic cell cycle phase transition; is a positive regulation of cell cycle G2/M phase transition
Regulates: positively regulates G2/M transition of mitotic cell cycle
